Organism: Mus musculus
Source: miEAA, GO Annotations indirect mature

microRNAs (10):
mmu-miR-1187, mmu-miR-1198-5p, mmu-miR-466a-5p, mmu-miR-466d-5p, mmu-miR-466e-5p, mmu-miR-466i-5p, mmu-miR-466k, mmu-miR-466l-5p, mmu-miR-466p-5p, mmu-miR-511-3p

microRNA set: NAD(P)H dehydrogenase (quinone) activity (GO:0003955)
